Luminal progenitor cell, Mammary gland
Mus musculus, CellMarker 2.0

Cell Ontology: CL:0009116
Papers: Analysis of Brca1-deficient mouse mammary glands reveals reciprocal regulation of Brca1 and c-kit. Oncogene 2010 (PMID 21132007) | Differentiation dynamics of mammary epithelial cells revealed by single-cell RNA sequencing. Nature communications 2017 (PMID 29225342)
Tissue: Mammary gland
Condition: normal

Marker genes (3):
- Aldh1a3 (aldehyde dehydrogenase family 1, subfamily A3): single-cell sequencing (PMID 29225342)
- Cd14 (CD14 antigen): single-cell sequencing (PMID 29225342)
- Kit (Kit proto-oncogene receptor tyrosine kinase): experiment (PMID 21132007); single-cell sequencing (PMID 29225342)
